Disease: isolated growth hormone deficiency
Species: Xenopus laevis
Database: Alliance of Genome Resources disease annotations
Description: A hypopituitarism characterized by abnormally low levels, absence or impaired function of growth hormone in the absence of abnormalities in other pituitary hormones.
Identifier: DOID:0060870
Synonyms: congenital IGHD; congenital isolated GH deficiency; congenital isolated growth hormone deficiency; familial isolated growth hormone deficiency; Growth Hormone Deficiency Dwarfism; Hypophysial Dwarf
Parent terms: is a Dwarfism; is a Endocrine Bone Diseases; is a hypopituitarism
Child terms with annotated genes: isolated growth hormone deficiency type II (2); isolated growth hormone deficiency type IA (3); isolated growth hormone deficiency type IB (2); isolated growth hormone deficiency type III (1); combined or isolated pituitary growth hormone deficiency 7 (1)
Evidence codes: IEA electronic annotation

Associated genes (10):
- ghsr.L (growth hormone secretagogue receptor L homeolog): implicated via orthology, IEA based on GHSR (Hsa)
- ghsr.S (growth hormone secretagogue receptor S homeolog): implicated via orthology, IEA based on GHSR (Hsa)
- sox3.L (SRY-box 3 L homeolog): implicated via orthology, IEA based on SOX3 (Hsa)
- igfals.L (insulin like growth factor binding protein acid labile subunit L homeolog): marker via orthology, IEA based on IGFALS (Hsa)
- gh1.L (growth hormone 1 L homeolog): implicated via orthology, IEA based on GH1 (Hsa)
- ghr.S (growth hormone receptor S homeolog): implicated via orthology, IEA based on GHR (Hsa)
- sox3.S (SRY-box 3 S homeolog): implicated via orthology, IEA based on SOX3 (Hsa)
- spag17.L (sperm associated antigen 17 L homeolog): implicated via orthology, IEA based on SPAG17 (Hsa)
- ghr.L (growth hormone receptor L homeolog): implicated via orthology, IEA based on GHR (Hsa)
- gh1.S (growth hormone 1 S homeolog): implicated via orthology, IEA based on GH1 (Hsa)

Further genes annotated to more specific terms (3):
btk.L, dna2.S, rnpc3.L
